Organism: Mus musculus
Source: miEAA, miRPathDB GO Molecular function mature

microRNAs (3):
mmu-miR-206-3p, mmu-miR-1a-3p, mmu-miR-222-3p

microRNA set: ribosomal large subunit binding
